Cell type: Principal cells, Epididymis
Species: Homo sapiens
Database: singleCellBase
Papers: An atlas of human proximal epididymis reveals cell-specific functions and distinct roles for CFTR
Tissue: Epididymis

Markers, PMID 32855272 (3):
CLU Dkk3B VIM
